ribonucleoside-diphosphate reductase complex
Pseudomonas aeruginosa PAO1, Gene Ontology annotations

An enzyme complex composed of 2-4 or more subunits, which usually contains nonheme iron and requires ATP for catalysis. Catalyzes the formation of 2'-deoxyribonucleoside diphosphate from ribonucleoside diphosphate, using either thioredoxin disulfide or glutaredoxin disulfide as an acceptor.

Identifier: GO:0005971
Synonyms: ribonucleotide reductase complex; RNR complex
Parent terms: is a oxidoreductase complex; part of cytosol
Aspect: cellular component
Evidence codes: IBA biological aspect of ancestor; IDA direct assay

Genes annotated directly (2):
- nrdA (ribonucleotide-diphosphate reductase subunit alpha): part of, IDA PMID:16829681; IBA
- nrdB (ribonucleotide-diphosphate reductase subunit beta): part of, IDA PMID:16829681
